HLF (HLF transcription factor, PAR bZIP family member) (part 2 of 2)
Homo sapiens, GTRD 20.06

Method: at least one ChIP-seq meta-cluster of the factor in the promoter, -1000 to +100 bp from the transcription start site

Bound genes, continued:
ENSG00000230980, TTC22, NR1H2, SLC5A4-AS1, SNORD118, KIDINS220, RNU6-1299P, RND1, C5orf63, AL133240.1, MPG, SH3KBP1, CPQ, TTC21B, CTSB, BZW2, TJP2, SERP1, RPL26, UBE2D3, H2BC13, SHC4, ENSG00000237301, ATP6V1D, AC084035.1,
SREBF1, TMX4, ENSG00000256825, MIER3, PSME2P3, TENT4A, ERV3-1, LOC105370969, MAGT1, POFUT3, GPR137, PHIP, RNA5SP282, HCAR3, MROH3P, ENSG00000268379, GNG5, ZNF740, RN7SKP223, NIT1, CEP68, IPO11, UGT2B7, ABHD13, ENSG00000249763,
HEATR5A, MYEF2, LOC284788, ENSG00000279742, RBFOX2, HHIPL2, POLG2, LMTK3, FUT8, PTP4A2, SLC35D1, FETUB, DTWD1, AC087276.2, ATXN1L, LAMC3, ALG13, VWA3B, AC074050.2, RPS11, HDAC4, MTUS1, ENSG00000281162, ZNF81, PIGF,
MBD2, SLC7A2, ATRAID, VASH2, RPPH1, INTS5, EXOC6B, AC008914.1, VWA8, SARDH, FO704657.1, CXCL2, ENSG00000272476, KATNBL1, PPP1R15A, RSU1, RNA5SP492, CCDC186, DENND10, MARF1, ENSG00000227775, ATP5ME, ENSG00000244538, GNL1, LINC01169,
ICE1, MAGI2, PALMD, RPL21P92, CDK11A, BARHL1, ENSG00000280302, LCMT1-AS1, NT5M, HINT2, PGC, ARMH2, ING1, FOXN3, LRMDA, ENSG00000237126, POLE4P1, ZNF331, ENSG00000262772, SLC1A3, AC023906.3, LOC124900325, LINC02754, RUFY3, ENSG00000230952,
MPP2, CLN6, SLC2A3, AP002360.2, ZC3H15, HES4, NETO2, ENSG00000246250, XPR1, ENSG00000257808, SNHG16, ENSG00000279235, ENSG00000237352, TSPAN31, SNORC, CYB5R3, TMEM272, AC018521.2, KIFC1, INHBE, C5, LEKR1, LOC105375070, EP300, FCHSD2,
ENSG00000224579, ETV5, EIF4A1, SGMS1, BBOF1, SCN8A, SLC9A1, AC233702.5, STX7, CPSF6, TTC14-DT, RAB33B-AS1, AL592494.2, AMBRA1, GABRE, ENSG00000260735, FXYD1, TICRR, RAD54B, RFX4, ELP3, RPL35AP17, TEDC1, TRPM6, TAGLN3,
EIF1, MIR4757, DDC, ZNF100, EMBP1, C18orf32, APEX1, LOC124904382, ENSG00000283563, AL583839.1, PRICKLE1, ENSG00000226040, TMEM186, EXOC6, CPB2, RNU6-271P, ENSG00000261227, UGT2B15, FH, PACRG, RAB31, NPPB, LNPEP, DCAF13, SPOPL,
AC012506.2, SLC39A1, BUD31, SDE2, ZBED3, AL390856.1, NAT10, MIR548H2, GOLGA5, RNVU1-4, ENSG00000214796, UNC13A, ENSG00000280104, RPL23, MROH7, MIX23, TM2D2, SYBU, SEC62, DGCR8, CASKIN2, MGRN1, IKBIP, EFHC1, ITGB2,
MAN1C1, ALDH6A1, TTLL4, SERPINB8, MRPL22, ENSG00000259418, ECE2, AC020910.5, SLC20A2, TMEM106B, CREB3L4, LAP3, IGFL4, Z95331.1, STX8, GRHL2, AKR1D1, UBE2L5, HAND1, SLC38A7, URGCP, SCO1, TATDN1, AC015878.2, PREX2,
CCDC196, ENSG00000262481, CTXN2, CSRNP3, CREM, CCSAP, GORASP2, LINC01082, CDKAL1, CRIM1-DT, ENSG00000230124, TM9SF3, MUTYH, TRAPPC4, MDP1, DYNC1I2, CAP2, CALCRL, RGL1, GLYR1, GPAM, USP16, SAMD4A, SDR9C7, NDRG4,
TSKU, ZDHHC2, LARP1, WWTR1-AS1, LOX, ITGA9, ENSG00000105793, PCAT19, FAIM2, SPECC1-DT, TXLNA, ZNF91, RPS4XP18, TSSC2, ENSG00000279591, ENSG00000227864, EZR, AOPEP, ENSG00000231822, ENSG00000249740, GSPT1, LHFPL5, ZNRF1, AC068675.1, DDX17,
IVD, ENSG00000248993, ARHGAP21, DNAJC18, ZNF263, USP43, RN7SL211P, BLOC1S5-TXNDC5, SEC23A, AC021594.2, TOP1, IRF2, AC104794.3, MIDEAS, ENSG00000239332, HSPB7, RPL32P22, ENSG00000270299, TMEM260, ENSG00000227644, MIR6508, TZMP1, ANGPTL1, MRPL15, LINC01634,
NQO1-AS1, HUWE1, SH3YL1, AC009486.1, CCDC171, TFB1M, ENSG00000256982, POLB, RPSAP65, UBA6, LINC02944, ENSG00000256159, LOC124900333, ATP2C1, C11orf65, TOMM20, MID1IP1, LINC02953, CDC42SE1, DDIT4, MRPS30-DT, IARS1, RIPK2, FAM168A, LAP3P1,
ASB5, CLIP1, SH3GL1, AL669970.3, LARS1, RNVU1-19, NSUN4, GPR157, JAM2, OGDH, RN7SL172P, TGFBI, ADGRG3, RMDN2, ARHGEF2, RNU6-323P, MFRP, ROCK2, PJA2, ANKRD40, PHYH, POLR2LP1, AC084398.2, PSMD1, CYP19A1,
EXD2, ENSG00000253438, UBE2Q2P1, RBMS3-AS3, FLYWCH1, ENSG00000218537, BPTF, VWA3A, EFCAB13, RNU7-94P, SIRT1, IL40, PPP3R1, RAD51-AS1, ENSG00000234647, ENSG00000258813, EPS8L3, CHEK2, PLIN1, ADAM28, SLC30A9, CAMKMT, FOSB, NEO1, SLPI,
CAPZA2, FBXO3, GSTA9P, ARSF, COQ6, FAM110A, CEBPG, ENSG00000249423, ENSG00000229167, ZNRF3, ROGDI, MSI2-AS1, DNASE2, TMUB2, MIR4437, AL353622.2, CHST4, NGEF, LINC02186, YARS1, ACOT11, LINC00466, HPS4, ATP8B3, COMMD3,
ENSG00000279160, MRPL55, FADS1, NBEAP2, TNFSF12, S100A16, APOLD1, PTP4A1, DXO, NARS2, AADAC, POMZP3, ENSG00000170919, ENSG00000270576, TSC22D1, PLD1, ENSG00000244358, RRBP1, BMPER, BRD8, MIR1299, LINC00479, NBR2, RALB, LINC02889,
LIN52, SLC12A1, ADGRB3, KIF16B, TFEB, LINC02722, PPP2R5B, COQ5, MPP7, MBNL1, SNX12, ENSG00000260803, ENSG00000279320, KLHL21, SIGIRR, RPL21, TAF15, AP001363.2, INPP1, UGT2B4, DPH5, MIR3681HG, DIXDC1, AC013652.2, ZBTB7A,
PTPN22, MAPK4, LYPLAL1-DT, AL590867.1, ENSG00000120709, PANK1, TMEM200C, SPMIP3P1, SOD2, RN7SL678P, ENSG00000224897, ENSG00000254270, ADD3, RBP4, SSBP1, FOXN2, RABGAP1, COMMD6, PSMD7, ENSG00000267084, ID2, AL031275.1, SCN4B, DHRS4L2, SUMO2,
LINC00112, AL137026.1, ZNF687, TBX15, AL160408.2, AC087239.1, PSMB4, ZNHIT2, MAD1L1, LINC01739, ZNF587, ENSG00000224032, SNCB, LRRIQ3, PPP1CC, GATA4, TMPRSS7, TMEM256, STAT4, AL662844.4, RHOQ, PLK5, ALDH3A2, ZNF547, AL451074.5,
ENSG00000255533, FNBP4, LOC124900411, LINC02159, MRPL50, FADS2, AC013546.1, ZNF969P, MYO10, RNU6-218P, MIF4GD, TMEM14C, SP100, PPP2R5C, QTGAL, SCAT8, GGACT, H2BC10, LOC100507053, FBXO28, CHAC1, AC015917.2, SCG5, CCDC107, SLC15A2,
DAP-DT, POLR1F, SLC38A11, PHF10, ATP2A2, CEBPB-AS1, PDE8A, ARHGEF1, SLC51B, ENSG00000235494, AP000692.2, LSM12, NEIL1, SNORA21, AC010761.5, AC025287.2, PAF1, RNU6-196P, AC079305.3, H2AC20, RIBC1, ENSG00000234680, ENSG00000267346, COQ10B, ENSG00000206828,
GALE, METTL14-DT, STK11IP, AASDHPPT, FAM169BP, TRIM80P, SLC25A40, POT1, MRPL57, CDK5RAP3, AC009505.1, SLC17A3, GRIA2, CRKL, LOC100505985, TLCD3B, ELAVL4-AS1, AGPS, SPAG1, OSGIN1, TRIM40, MRO, NADK, HAUS4, FAAP20,
SH3BGR, AC019197.1, HILPDA-AS1, FILIP1L, CCDC150, TMEM9, TLN2, SH2B3, ENSG00000280440, MDH1B, SSBP4, MET, CYB5R4, RN7SL741P, DCUN1D4, LIAS, SEC24B-AS1, RPS10P1, ENSG00000258957, ENSG00000231988, GGT1, LMF2, RBM5, FGGY, AC096649.1,
LINC01091, ITM2B, SCN4A, ENSG00000224467, LINC00881, ZFP1, PKM, LOC121725015, SMPDL3B, ENSG00000275201, AC007029.1, AC008050.1, CSNK1D, ENSG00000215110, RPH3A, ZNF888, DIP2C-AS1, ENSG00000280357, NHEJ1, FAM89A, HNRNPH1, CPNE2, TRIM32, RPL34, ENSG00000224157,
ACACA, FOSL2, SRXN1, GLRX2, KRTAP3-1, RGS6, RSBN1, HPX, AC005828.3, ITGB3, NFKBIA, LOC124900559, MTO1, ENSG00000266955, TIGD2, ENSG00000267432, SAA2, MEX3C, IGSF9, PSMG2, AL121970.1, ENSG00000283549, MLF2, ZNF20, CMTM4,
EFCAB7, PCNA, ENSG00000244167, CREB5, ENSG00000251309, MANSC1, CCDC90B, ENSG00000220139, DCUN1D3, CPM, FOXJ3, LINC01909, AC007780.1, ITPR2, FAM227B, ENSG00000261215, FBXO33, FZD4-DT, ZNF775-AS1, ZNF10, BCO2, HEXA, AC084346.1, RPS6KB2, WDR90,
JADE1, CSGALNACT1, ADAT2, FAM76B, AC024575.1, NAMPT, PTPRK, HMGN2, MCRIP2, ZBTB14, Y_RNA, SAG, SLC5A11, AGT, FN1, BMF, RNF43, ENSG00000280057, RETREG2, LMTK1, PPIB, NECAP1, ICMT-DT, LOC730098, MFAP4,
SPX, NEK10, SEPTIN2, GPR158, ENSG00000259699, PTGR1, AQP9, AMACR, OSER1, OSBPL6, HSPA8, KAAG1, CEP164, ENSG00000224063, ARHGAP22, CES5A, ENSG00000280017, USP40, CSF3R, ZNF714, ENSG00000253520, SKA1, HIVEP2, IPCEF1, WDR7,
DOC2B, LINC03050, SLC12A3, RPL31, PLEKHJ1, PPFIA1, PDHA1P1, CEP112, ZNF891, ACD, DNM2, SDC1, LOC105377862, CERCAM, KANSL1, TMEM14A, FBXO48, TCN1, ZNF189, SLC25A18, DHX37, MRPL3, VLDLR, TNRC6B, ANGPTL7,
KRT42P, LOC124908064, ENSG00000237849, AC114401.1, KLHL38, ZNF584, IGF1R, LOC101928628, RBM20, MAST4, DNAJB6, NOLC1, ENSG00000280151, PLCXD2, POM121C, ENSG00000259753, REN, TMEM62, NAF1, TTC14, DMTN, MVB12B, FAM131A, EFHC2, ITFG2,
ISCA1, TBPL1, TK2, CRYBB2P1, EGLN1, ACACB, GAS7, ENSG00000259319, MED23, SNORA84, AC100778.3, RCL1, RNA5SP277, ENSG00000230185, RANGAP1, NEMP1, INTS6-AS1, ITGB5, AP000781.1, TUBB2B, ATP7B, ACAP3, NCOR2, VPS13A-AS1, HTD2,
COX6A1, EID1, USP3, IQCH-AS1, ENSG00000262619, EEF1AKMT1, AP3B2, NFX1, LINC01988, ENSG00000255292, LOC100652967, PHF3, ENSG00000274760, DIAPH1, LITAFD, ISG15, CARS1, ARIH2, SPIN1, ACTG1P25, SLC25A12, HCG20, LINC02028, CTNNA2, NR4A1,
RGS4, AP002478.2, NISCH, BNC2, AP001025.1, DLG1, MOGS, TDG, ZNF706, CTBP1-DT, NBR1, SGF29, AL133387.1, SRCIN1, TTC28, AHSG, CNPPD1, SEMA4G, RAB7A, AP003119.3, ZFP37, PCF11, ERGIC3, ZC3H12A, LOC112268136,
HNRNPU, ZNF391, ENSG00000280744, AL117332.1, ENSG00000279744, DTX4, DRC2, AGAP3, DHRS2, SYNJ1, AC135048.2, HMGN4, ENSG00000271853, ENSG00000180189, MPDZ, NUBP1, CDKN3, RNA5SP324, USP22, AP001350.1, GTF2IP9, PTCSC3, AURKB, S100PBP, SPTBN4,
ENSG00000229388, NYX, ABHD5, SNORD12C, ENSG00000279695, ENSG00000261645, RAG2, ENSG00000282381, NDUFV2-AS1, TSPAN18-AS1, CNTN5, ADPRM, FXYD2, LINC03146, APOL1, ALDH7A1, ASCC1, ATP11A, TMEM100, AKR1C1, TREM1, ZNF230-DT, FARS2-AS2, AC124276.1, LOC105370941,
PIK3R1, CEP95, ID1, ZNF513, H2AC15, SCN1A, NUP42, TTC17, ENSG00000203497, PARN, PAX8, SEPTIN9, ASB1, AP2A1, PCSK4, COQ7, PSMD14-DT, SLC16A1, ARMH1, BACE1, ZNF625, TSLIG3B, LMNB1, FBP1, NOL9,
MED17, SEC14L1, TRAM1, MIR7-3, KIAA0319L, ORC4, ENSG00000279925, MCM10, DAPP1, LINC01619, ZNF431, RPS20P33, NEDD4L, LINC02569, ENSG00000279407, AC005224.1, NSRP1, ENSG00000248925, STAG1, GZF1, NFKBIZ, CNN3, ENSG00000213946, ALPK1, NSMCE2,
DNAJC12, ZNF106, HTR5A, GYG1, NAMPT-AS1, PTPRN, CACNA1A, SGK1, ALDH18A1, CRYGC, MOCS2-DT, KIF27, DUSP23, ACTG1, ATG3, LINC03021, PPP1R3B-AS1, ENSG00000243300, MIOX, C22orf31, RALGAPA2, ZNF641, ARGLU1, HAVCR1, SLC16A5,
EXOSC9, AC138123.1, UGT2A3, THADA, NUCB2, PPARG, AL137003.2, GRM2, AL161668.1, ARL5A, NEU1, BSN-DT, ENSG00000245750, DCTN2, CARS2, TMED5, ARHGEF17, SLC16A10, CHILL1, GNB1-DT, STXBP5-AS1, NOL11, PFDN1, SVOP, PLEK,
ENSG00000248493, CDK5RAP1, RCN1, LOC124900432, PITPNM2-AS1, SLC38A4-AS1, ITGB3BP, Z93930.3, FOXL2, POLD3, VGF, TBC1D4, KHDRBS3, AL627171.1, SNAP25-AS1, TRAV2, BTG1, SMARCD2, CKS1B, ZNF708, METTL16, IST1, SFXN5, DLC1, CLCC1,
AC074032.1, RBM45, TMEM140, ENSG00000268564, PRDM10, ITGAL, PTBP2, ALG8, HIST1H3C, UBR4, APBA3, ENSG00000269110, FAM135A, STAT3, ENSG00000278050, AC025370.1, AC006213.5, CCDC57, LINC01932, PLRG1, GOLGB1, CCDC66, FUT5, AC138393.3, AC009812.1,
ITGA6, WHR1, AD000671.3, RNF149, CADM1, CPD, ENSG00000237705, PACSIN2, HGD, SLC27A6, AL031118.1, OCEL1, ZBED3-AS1, MIR449A, AC097359.3, DAG1, ENSG00000275981, RNASE2, ENSG00000267518, MYD88, ATP5MK, ENSG00000256372, ADH1B, NDUFB4, ENSG00000237154,
BRD10, EHBP1, FAM117A, IQCK, ATMIN, KNG1, NAP1L4, FGD4, ENSG00000238021, ACLY, EBF4, NIPA2, BCAN, SAT1-DT, GPR6, EMC1-AS1, ENSG00000228620, NAV3, ZP1, HNRNPKP1, SMC1A, BMERB1, TRIM41, RN7SL305P, AC044839.2,
ENSG00000253711, LINC02131, TMEM181, EMC1, LIFR-AS1, COQ4, CELSR1, ENSG00000235501, ENSG00000231856, PDGFRB, JAKMIP1-DT, AC021016.2, ENSG00000279498, TRPC4AP, PAM16, MRPL45, AC006249.1, DPM1, RSL24D1, ZNF737, TMEM218, LOC100420981, ORMDL2, ANKRD34C-AS1, PMS2CL,
PER1, ANO2, CTSS, NUBPL, LOC105369167, RGS20, LDHD, E4F1, RRAS, LINC01586, CADM2, INTS9, SWT1, PSMA1, LOC124903387, TRMT44, SLC8B1, ENSG00000258404, OPLAH, EYA4, WDR46, LNC-RHL1, CC2D2B, C1orf174, BTBD16,
AP003306.2, RNVU1-2, H3C6, EMSY, AC007327.2, RPL39, WASHC5, NIF3L1, DZANK1, YARS2, LGR4, EFR3A, ENSG00000245904, AC130895.1, LINC02026, TSEN15, MDH1, UAP1, ZBTB38, CDK2AP2, JAGN1, MORF4L2, ENSG00000231154, ARNT, LINC01474,
GRB2, ENSG00000260498, STIM1, FAM169A, RETREG1, LINC00254, ENSG00000229303, ENSG00000279865, MAPK8, H2BC3, IFT172, SPATA7, FBXO15, AC006116.5, HDLBP, AMT, TRIM27, NR1I2, RNU4-1, ETV4, ENSG00000279650, KCTD9, TP53I3, SAT1, MIR3928,
SQSTM1, CCNG2, BKGD, SERINC4, KALRN, TMEM14B, USP54, CNOT12, UMAD1, CFAP418, PPIG, BCAR3, PLG, DCAF8, SUPT5H, MBIP, PPARGC1A, ZNFX1, HISLA, CYP4B1, TAF9, F11, VRTN, RPL24, PDCD11,
MEIS1, C4orf33, TNFRSF10B, MYO15A, MYO1F, PRM2, KLF2-DT, ENSG00000271399, RNASE4, IMP3, SLC35A5, MIER1, NUP107, CRACD, VNN2, ENSG00000232873, AC008063.2, DENND2B, SPATA21, AKR1B1, ENSG00000256100, DDB2, ARHGAP26, ZNF143-AS1, MRPL46,
UBE2A, HIPK3, EIF4E1B, ADAM32, EIF2S2, LRRC75B, CDT1, CBLIF, ARL15, ENSG00000257097, TNRC18, BOD1L1, ATG10, ENSG00000260778, LOC124900328, LRRC8D, SLC38A1, TEX41, CBFB, ENSG00000214900, AC074286.1, CFB, SQOR, BANP, ENSG00000250752,
LOC105370792, COTL1, KATNA1, ACVR2A, ABHD11, PDK4, ARHGEF10, NOS1AP, ZIM2-AS1, SLC24A1, SANBR, H2AZ2-DT, LNCMB1, ENSG00000235354, HPD, MYLK3, AL451085.1, TCF24, LRRC49, TCHP, ENSG00000267852, CRYZL2P-SEC16B, PC, GRM1, PCNX4,
LOC100419293, RPS24, SNORD45B, AC092140.1, CCL28, ING3, MSH6, TBC1D9-AS1, ZNF92, AC005180.1, HLA-F-AS1, SLC46A1, ELMOD3, FBN2, H3C8, GOT1, ENSG00000260870, AL034349.1, NR3C2, ENSG00000254842, H1-5, CSTF3, AL109954.1, IMMT, CAPS2,
CHST10, MIR6129, SPTBN5, CDC14B, PPTC7, OSCP1, ATP5MGP3, COL4A3, NCK2, UGGT1, TBC1D10A, CLDN14, MORN3, KDM1A, AL441943.1, VWC2L, KBTBD7, HOXA-AS3, AC027682.4, AL392172.1, PPIE, PGAP2, RYR2, ENSG00000224728, TMEM234,
PARP8, ARMH4, DBI, LOC124903567, BRCA1, KNSTRN, DAGLB, LINC01271, EYA3, LINC02093, PDCD6, IL16, NQO2, RNF166, TNFSF13, ABCC3, TSNAXIP1, DENND5A, CTSC, APAF1, SMIM10L1, CPEB3, SUB1, ASB16-AS1, WSB2,
ENSG00000283219, CLGN, DNASE1L3, CSPP1, HNRNPC, DNAAF4, MCCD1, IL1R1-AS1, HNRNPA3, TRNT1, ALB, ENSG00000213204, TRMT1L, HCP5, AEBP1, GNPAT, PDLIM7, AC084871.1, ENSG00000144785, ENSG00000255234, MOCS2, NT5DC4, LOC124900464, PIWIL2, MFSD6,
OTUD7B, MIR7-3HG, EXOC7, ENSG00000281656, TRMT61B, SNX14, AFF1, PTCD1, FMO4, COX18, ZNF138, NUP58, LINC01132, PIK3IP1, COCH-AS1, ENSG00000280362, TPD52L2, SLC19A3, HMBS, MAP4, PKD1L2, COQ8A, TMEM33, ENSG00000274154, PIP4P1,
CUEDC1, ERC1, AC004014.1, ABCC10, ENSG00000120341, FAM181A, VBP1, USP36, VLDLR-AS1, MSH5, HSD17B12, ENSG00000233780, EIF4E2, RACK1, CASZ1, ANXA9, NFIA-AS1, DENND2C, AC091979.2, SPRY1, DAO, APLF, SNAPC3, FGFR4, SBF2,
TANGO6, STK35, LOC105379178, TSPAN1, RHCE, ENSG00000258325, TMEM150B, SCTR-AS1, SYNGR1, PARVG, LOC124900538, FEM1C, UMODL1, AC136777.1, TMEM183AP4, NT5E, HSPA9, LINC01354, DNAJC19, ENSG00000265818, RHBDD3, FGF21, ENSG00000273272, ENSG00000225640, RNU5B-1,
ENSG00000232756, DERA, XTBD1, RCAN2-DT, AC103987.2, IL6R, IFNGR1, AC015802.5, AL449266.1, AL008729.2, C11orf86, SCRT1, NT5DC1, ATG2A, CCNL2, FBXW7, H2BC15, LGALS3BP, CAAP1, GUSB, PKP4-AS1, ENSG00000233018, POU4F1, RNF114, LOC100422188,
AL157400.3, EML1, NREP, EXT1, AL136980.1, SIPA1L3, AC022784.6, SIN3A, ENSG00000244036, NAGPA, LINC00885, SNHG11, CXCL17, CNP, CALHM4, PIK3AP1, PLK4, HBP1, ARID4A, UBLCP1, AL121583.1, NPIPB8, MIR1-1HG, PEAK1, OR4K5,
LARGE1, RPS13P8, ENSG00000222604, GPR108, ENSG00000196951, PDCD2, ENSG00000229143, SKP2, MS4A3, ADAM9, SH3BP4, C1S, CLK4, PUSL1, CTPS2, AL138831.2, ASPH, CTBP1, ENSG00000283483, ARHGEF12, IFIT1, AC139887.3, NRAD1, CDK11B, SNAP23,
AC128709.3, YTHDC1, ENSG00000271959, FUZ, TTC3, NLRC5, HMGCL, GNA12, VPS35, LINC01089, RABGEF1, AL355075.4, MED15, AC008875.1, TFRC, UNC50, CNPY2, TGIF1, RMND1, C19orf47, RNVU1-24, ACOX2, RHEB, HNRNPH2, ZNF711,
EXD3, ENSG00000267002, MOSPD3, VAPA, HABP4, RPA3, ZNF892, LYPLAL1, ILRUN, KCNF1, ARHGAP24, PEBP4-AS1, GJB2, LRRC36, GPRIN3, AC078962.3, RASSF8, RN7SL69P, HCG27, RANBP17, ISL2, AC010205.1, H4C4, PTPN21, SZT2,
TUBA1C, GTF3C2-AS2, CEBPZ, CDCA2, U91324.1, RN7SL546P, TRUB1, SLC4A7, COL1A1, EBAG9, ENSG00000224043, POLR2I, KLHL7, ENSG00000250282, PNN, ATP10B, RMND5A, MPV17, PDS5A, RN7SL605P, ZDHHC14, AL590787.1, AZIN2, ENSG00000255045, KIF11,
LINC01551, UBE2J1, RNVU1-15, SSR2, SEC22A, ENSG00000235200, CRYBG1, AL352984.1, AREL1, POU6F1, RIC1, ZC3HAV1, SLC38A9, UQCC5, AP1G1, AKNA, ZSCAN29, MYO19, HMCN1, ABCC8, ADCY10, ODAD4, CDNF, ENSG00000271714, JARID2-AS1,
SLC4A8, RPLP1P9, SULT2B1, DCAKD, TRIM44, LINC01098, TRIM22, EPHX4, TMEM14B-DT, MTMR12, NKAIN2, OTUD6B-AS1, SGTA, BAZ2B, ENSG00000280110, CETN2, PIP4K2B, ENSG00000259235, NMT1, AAMP, AL132857.1, METTL25, RTTN, AC005162.2, EMC2,
C10orf90, AGBL2, PLS3, PDP1, DGLUCY, SMYD3-AS1, PTHLH, PCNX4-DT, ENSG00000231758, MAP3K12, GNA14, RABIF, DPH5-DT, NCAPH2, TK1, CDC27, ABCA15P, GDI2, MIB1, VSNL1, CDKL1, ENSG00000268455, ENSG00000254638, ENTPD1-AS1, NPTX1,
MYO1D, SNORA6, RNPS1, RALGAPB
